Organism: Homo sapiens
Source: Harmonizome dataset DGIdb Drug Targets 2026
Set type: drug
Association: protein-drug associations by data aggregation and curation
Measurement: association by data aggregation

Genes (12):
SLC38A4, GPRC6A, GRIN2A, GRIN1, GRIN2D, GRIN2C, GRIN2B, CYP2C9, CYP2C19, CYP1A2, CYP2D6, CYP3A4

Gene set: GLYCINE
The simplest (and the only achiral) proteinogenic amino acid, with a hydrogen atom as its side chain. (Chemical Entities of Biological Interest Ontology, CHEBI_15428)
Link: https://dgidb.org/results?searchType=drug&searchTerms=GLYCINE
